Organism: Homo sapiens
Source: Enrichr library Rummagene transcription factors
Set type: gene sets mined from supplementary tables of open-access papers
Resource: https://rummagene.com/

Genes (15):
CCN2, CKMT1A, CKMT1B, DAPK1, FGF2, FGFBP1, ITGB2, LAD1, NEXN, NT5E, ROR1, SLITRK6, SULF2, TGM2, WNT5A

Set: PMC5865662-oncotarget-09-14175-s004.xlsx-Fig 5F-The List Of The Genes And The Statistical Significance Of The Change In Expression After RUNX3 Overexpression In Hs578T And BT549 RUNX3
Study: PMC5865662
